# Sandhoff Disease

Organism: Homo sapiens
Source: Enrichr library DisGeNET
Set type: genes associated with a disease
Resource: https://www.disgenet.org

Genes (20):
- AAVS1 (adeno-associated virus integration site 1)
- APP (amyloid beta precursor protein)
- CCL3 (C-C motif chemokine ligand 3)
- ESCO1 (establishment of sister chromatid cohesion N-acetyltransferase 1)
- GM2A (ganglioside GM2 activator)
- HEXA (hexosaminidase subunit alpha)
- HEXB (hexosaminidase subunit beta)
- HEXD (hexosaminidase D)
- MIP (major intrinsic protein of lens fiber)
- NFIA (nuclear factor I A)
- NFIB (nuclear factor I B)
- NFIC (nuclear factor I C)
- NFIX (nuclear factor I X)
- NPC2 (NPC intracellular cholesterol transporter 2)
- OGA (O-GlcNAcase)
- RPS27A (ribosomal protein S27a)
- SNCB (synuclein beta)
- TNF (tumor necrosis factor)
- UBC (ubiquitin C)
- UCHL1 (ubiquitin C-terminal hydrolase L1)
